Organism: Homo sapiens
Source: DGIdb

Targets (6):
- ALDH1A1 (aldehyde dehydrogenase 1 family member A1): DTC
- PLK1 (polo like kinase 1): DTC
- VDR (vitamin D receptor): DTC
- HSD17B10 (hydroxysteroid 17-beta dehydrogenase 10): DTC
- BAZ2B (bromodomain adjacent to zinc finger domain 2B): DTC
- HPGD (15-hydroxyprostaglandin dehydrogenase): DTC

Compound: DNDI1417221
